Organism: Canis lupus familiaris
Source: Gene Ontology annotations
Aspect: biological process
Evidence codes: IBA biological aspect of ancestor; IEA electronic annotation

Genes annotated directly (1):
- ARHGAP33 (Rho GTPase activating protein 33): involved in, IBA

Genes annotated directly: involved in, IBA; IEA (4):
TANC2, SRCIN1, ARHGAP44, LZTS3

Genes annotated directly: involved in, IEA (6):
- CDK5 (cyclin dependent kinase 5)
- CDK5R1 (cyclin dependent kinase 5 regulatory subunit 1)
- EPHA4 (EPH receptor A4)
- LRRK2 (leucine rich repeat kinase 2)
- PPFIA2 (PTPRF interacting protein alpha 2)
- SHANK3 (SH3 and multiple ankyrin repeat domains 3)

Further genes annotated to more specific terms (6):
CAPRIN1 CAPRIN2 CUX2 DBNL NGEF NLGN1

GO term: regulation of dendritic spine morphogenesis
Any process that modulates the rate, frequency, or extent of dendritic spine morphogenesis, the process in which the anatomical structures of a dendritic spine are generated and organized. A dendritic spine is a protrusion from a dendrite and a specialized subcellular compartment involved in synaptic transmission.
Identifier: GO:0061001
Parent terms: is a regulation of neuron projection development; is a regulation of anatomical structure morphogenesis; is a regulation of postsynapse organization
Regulates: regulates dendritic spine morphogenesis
Child terms with annotated genes: negative regulation of dendritic spine morphogenesis (2); positive regulation of dendritic spine morphogenesis (4)
